Organism: Macaca mulatta
Source: Gene Ontology annotations
Aspect: cellular component
Evidence codes: IBA biological aspect of ancestor; IEA electronic annotation

Genes annotated directly (7):
- APOO (apolipoprotein O): part of, IBA; IEA
- APOOL (apolipoprotein O like): part of, IEA; IBA
- CHCHD10 (coiled-coil-helix-coiled-coil-helix domain containing 10): part of, IEA
- CHCHD3 (coiled-coil-helix-coiled-coil-helix domain containing 3): part of, IEA; IBA
- CHCHD6 (coiled-coil-helix-coiled-coil-helix domain containing 6): part of, IEA
- G7NMJ0: part of, IBA; IEA
- IMMT (inner membrane mitochondrial protein): part of, IBA; IEA

GO term: MICOS complex
Mitochondrial inner membrane complex involved in maintenance of crista junctions, inner membrane architecture, and formation of contact sites to the outer membrane. In Saccharomyces cerevisiae the complex has six subunits: MIC10, MIC12, MIC19, MIC26, MIC27, and MIC60.
Identifier: GO:0061617
Synonyms: Fcj1 complex; MINOS complex; mitochondrial contact site and cristae organizing system; MitOS complex
Parent terms: is a inner mitochondrial membrane protein complex
